# Angioblastic Meningioma

Organism: Homo sapiens
Source: DisGeNET, all sources
Class: Neoplastic Process

Score 0.3 or more (12):
AKT1, ALAD, CST3, CSTB, CTSL, HES1, NF2, PGR, PTEN, SMO, MLLT10, BAP1

UMLS: C1527197
